# HP_BIFID_DISTAL_PHALANX_OF_THE_THUMB

Organism: Homo sapiens
Source: MSigDB 2026.2.Hs, Human Phenotype Ontology

Bifid distal phalanx of the thumb. Partial duplication of the distal phalanx of the thumb. Depending on the severity, the appearance on x-ray can vary from a notched phalanx (the duplicated bone is almost completely fused with the phalanx) to a partially fused appearance of the two bones. [https://orcid.org/0009-0006-4530-3154]

Members (6):
CANT1, DVL1, FLVCR1, KIF7, PAH, PPP2R3C

Exact source: HP:0009611
